Organism: Homo sapiens
Source: Enrichr library Rummagene signatures
Set type: gene sets mined from supplementary tables of open-access papers
Resource: https://rummagene.com/

Labelled up (1087):
A1BG, A2M, AACS, ABCB8, ABCC1, ABHD12, ABHD15, ABHD17C, ABHD6, ABLIM1, ACAA1, ACBD3, ACBD5, ACBD6, ACLY, ACSL3, ACSL4, ACSL5, ACSS2, ACSS3, ACTC1, ACVR1, ADAM10, ADAM8, AFAP1L2,
AFP, AGFG2, AGL, AGPS, AGTRAP, AHNAK2, AHSG, AIFM1, AIFM2, AJUBA, AK4, AK4P3, AKAP17A, AKAP17BP, AKR1B1, AKR1C1, AKR1C2, AKR1C3, AKR1C4, AKT1S1, ALAS1, ALB, ALDH2, ALDH3A2, ALDH6A1,
ALDOA, ALG13, ALKBH6, AMBRA1, AMT, ANK2, ANKFY1, ANKIB1, ANKRD28, ANKRD52, ANO10, ANO6, ANTXR1, ANXA11, ANXA4, ANXA5, APAF1, APH1A, APLP2, APOB, APOE, APOOL, APP, ARF4, ARFGEF3,
ARFIP1, ARHGAP12, ARHGAP27, ARHGAP45, ARHGEF11, ARHGEF5, ARID1B, ARL13B, ARL6IP5, ARL8B, ARMC9, ARMCX1, ARMCX3, ARPC1B, ARPP19, ARRB2, ASAH1, ASB15, ASNS, ATAD3A, ATAD3B, ATAD3C, ATF1, ATG2A, ATG7,
ATP1B1, ATP2B1, ATP2B4, ATP2C1, ATP5F1C, ATP5MC2, ATP6AP1, ATP6V1C1, ATP7A, ATRN, B4GALT3, B4GALT5, B4GALT7, BACE2, BAIAP2, BAIAP2L1, BAIAP2L2, BASP1, BCAP31, BCAR3, BCHE, BCKDHA, BCKDHB, BIN1, BIRC8,
BLOC1S3, BLVRB, BNIP3, BOLA2, BOLA2B, BORCS6, BPGM, BRD9, BROX, BSDC1, C1GALT1C1, C2CD5, C3, C4A, C4B, C4B_2, CA13, CAAP1, CADPS2, CALCOCO1, CALCOCO2, CAMK2B, CAMK2D, CAP1, CAPG,
CAPN2, CAPZA2, CARMIL1, CARS2, CASP6, CASP7, CAV2, CBLB, CCDC186, CCDC93, CCPG1, CD151, CD276, CD46, CD55, CD63, CD82, CDA, CDC25B, CDC34, CDC42BPA, CDC50A, CDCP1, CDH11, CDIPT,
CDR2, CDR2L, CDS2, CDSN, CEBPB, CELF2, CEP152, CFAP100, CFAP46, CGAS, CHCHD4, CHCHD6, CHD1L, CHD2, CHKA, CHM, CHMP1A, CHMP2B, CHPF2, CHST11, CHURC1-FNTB, CKAP4, CLCN2, CLCN5, CLCN7,
CLDND1, CLEC3B, CLIC6, CLIP2, CLN3, CLOCK, CMAS, COL12A1, COL4A2, COL5A1, COL6A1, COPA, COPB2, COX18, CPD, CPNE3, CPNE8, CPOX, CPT1A, CRAT, CRIM1, CROCC, CRTAP, CRTC2, CRYZ,
CSDE1, CSF2RA, CSGALNACT2, CST3, CTAGE1, CTAGE15, CTAGE4, CTAGE6, CTAGE8, CTAGE9, CTH, CTPS2, CTSA, CTSB, CTSD, CTSH, CTSS, CUL4B, CYB5R1, CYB5R4, CYBA, CYP51A1, CYTH3, DAAM1, DAD1,
DAG1, DBI, DCAF10, DCAF11, DCAF8, DDX60, DECR1, DENND1A, DENND4C, DERL1, DERL2, DGKD, DGLUCY, DHCR7, DHRS7, DIAPH2, DIP2C, DKK1, DLX1, DMKN, DNAJB12, DNAJB4, DNAJC10, DNAJC16, DNER,
DOCK11, DOCK9, DOLPP1, DPP9, DSG1, DSP, DSTN, DTNBP1, DTWD1, DTWD2, DUS2, DYNC1LI1, DYNLRB2, DYSF, ECHDC1, EDIL3, EFNB1, EIF2AK3, EIF4EBP2, EIF4G3, EIF4H, ELL2, ELOVL5, EMD, ENAH,
ENDOG, ENO1, ENO2, ENPP1, EPB41, EPC1, EPDR1, EPHB2, EPHB4, EPHX1, EPN2, EPS8, ERBB2, ERO1A, ERO1B, ESYT2, ETFA, EXD2, EXOG, EZR, F11R, F13A1, F2RL1, F3, FABP5,
FABP5P3, FADS2, FAH, FAHD1, FAM114A1, FAM177A1, FAM219A, FAS, FBLN1, FBXO9, FCHSD1, FDPS, FGD4, FHIT, FKBP14, FLCN, FLG2, FLNB, FMNL2, FNDC3A, FNDC3B, FNTB, FTH1, FYCO1, FYN,
FZD6, FZD8, G6PC3, G6PD, GAA, GAB1, GABARAPL1, GABARAPL3, GALM, GALNT1, GALNT10, GALNT2, GALNT3, GALNT5, GBA1, GBP1, GBP2, GBP3, GC, GCLM, GDPGP1, GEMIN7, GEMIN8, GGT1, GGT2P,
GGT3P, GGTLC1, GGTLC2, GGTLC3, GHITM, GLB1, GLMP, GLT8D1, GMPPA, GMPPB, GNPDA1, GNPNAT1, GNS, GOLGA3, GOLGA5, GOPC, GORAB, GPAT4, GPC1, GPR107, GPT2, GRAMD1A, GRB10, GRN, GSN,
GSR, GSTCD, GTF3C3, GTPBP6, GULP1, H2AC4, H2AC8, HACL1, HADH, HCCS, HDAC7, HEATR5A, HEBP1, HEBP2, HERC6, HERPUD1, HGF, HIKESHI, HINT3, HIP1, HIP1R, HMGA2, HMGB3, HMGCL, HMGCS1,
HMGN3, HNRNPH2, HOXB7, HPS3, HS1BP3, HS6ST1, HSD17B11, HSD17B12, HSDL1, HSPA12A, HSPA4L, HSPA5, HSPB1, HSPB8, HSPE1, HSPH1, HTRA1, HUWE1, IBTK, ICMT, IDE, IDH1, IDS, IFI35, IFIH1,
IFIT2, IFIT3, IFRD1, IFT27, IGF2R, IGFBP5, IGFBP7, IKBIP, IKBKG, IMPA1, ING2, IQSEC2, IRAK1, IRAK2, IRGQ, IRS1, IRS2, ISCA2, ISG15, ISG20, ITGB4, ITIH1, ITIH2, ITIH3, ITIH4,
ITPA, ITPR1, ITPRIPL2, JAG1, JAK1, JTB, KAT2B, KDELR1, KHNYN, KIAA0319L, KIAA0513, KIAA1217, KIAA2013, KIDINS220, KIF16B, KIF1B, KIF21A, KIF2B, KIFBP, KIRREL1, KNG1, KPRP, KRAS, KRT1, KRT10,
KRT18, KRT19, KRT2, KRT7, KRT77, KRT8, KRT80, KRT81, KYAT1, KYNU, L3HYPDH, LACTB, LAMB1, LAMB3, LAMC1, LAMC2, LAMP1, LAMP2, LAMTOR3, LAMTOR5, LARS2, LDAF1, LDLR, LDLRAP1, LEPROT,
LGALS3, LGALS3BP, LGALS8, LGSN, LIMS1, LIPA, LITAF, LIX1L, LMAN2L, LMBRD1, LMCD1, LMNA, LNPK, LPCAT1, LPCAT4, LPIN1, LPIN2, LRCH4, LRP1, LRP10, LRRC63, LRRC8A, LRTM3, LSM11, LSS,
LTBP1, LTBR, LTF, LYPLAL1, LYSMD3, LYST, LYZ, M6PR, MAF1, MAGED1, MAGED2, MAGI1, MAGT1, MAN2A1, MAN2A2, MANBAL, MAOA, MAP1B, MAP2K2, MAP2K4, MAP3K1, MAP3K2, MAP4, MAP4K4, MAPKAPK2,
MAPKAPK3, MAPRE3, MARCKS, MARF1, MARS2, MAVS, MBOAT2, MBP, MDH2, ME1, ME2, MECR, MED12L, MELTF, MET, MFGE8, MFSD1, MFSD12, MFSD6, MGAT2, MGRN1, MGST3, MIA2, MICAL2, MID1,
MIMS2, MINK1, MINPP1, MLPH, MMP14, MON1B, MOSPD1, MOSPD2, MPZL1, MROH1, MRS2, MSMO1, MSN, MSRB2, MT-ND1, MTDH, MTHFR, MTR, MVD, MVK, MVP, MYDGF, MYO6, MYOF, MYORG,
NABP1, NADSYN1, NAGPA, NARS1, NAT1, NAT2, NBEAL2, NBR1, NCAM1, NCK2, NCKIPSD, NCOA4, NCOA7, NCSTN, NDFIP2, NDOR1, NDRG1, NDUFS7, NECAP2, NEMP1, NEU1, NFE2, NFRKB, NGLY1, NHERF2,
NIBAN1, NMI, NMNAT1, NNMT, NOLC1, NOS1AP, NPC1, NPC2, NPEPPS, NPTN, NSDHL, NT5C2, NT5DC1, NUCB2, NUDT9, NXN, NYAP1, OAS1, OAS2, OASL, OAT, OCRL, ODR4, OGA, OGFRL1,
OPHN1, OPTN, ORC2, OS9, OSBPL5, OSMR, OSTC, OSTM1, OTUD5, OXR1, OXSM, OXSR1, P2RX4, P3H1, P4HA1, P4HA2, PACC1, PAG1, PAPSS1, PARP12, PARP4, PARP8, PBDC1, PBXIP1, PC,
PCDH1, PCDHGC3, PCGF5, PCYT2, PDCD6IP, PDE12, PDIA4, PDK1, PDLIM1, PDLIM4, PEPD, PEX13, PEX3, PFKFB2, PFKFB4, PFKP, PFN2, PGD, PGK1, PGK2, PGM1, PGM2L1, PHKA1, PHKB, PHYH,
PHYHD1, PI4K2A, PIGG, PIP4K2C, PIP4P1, PIP5K1C, PITPNA, PJA1, PJA2, PKIG, PLA2G4A, PLAT, PLCG2, PLEC, PLEKHA3, PLEKHA5, PLEKHB2, PLEKHF1, PLEKHF2, PLEKHM2, PLG, PLIN3, PLOD1, PLP2, PLPP3,
PNKD, PODXL, PODXL2, POFUT2, POLR2H, POMT1, PON2, POR, PPA2, PPFIA3, PPFIBP1, PPHLN1, PPIC, PPIP5K1, PPL, PPOX, PPP2R5B, PRNP, PRRC2C, PRSS23, PRXL2A, PSAP, PSAT1, PTDSS1, PTGES3,
PTGR1, PTPRJ, PTPRK, PTTG1IP, PUDP, PXDN, PXK, PXN, PYGL, PYM1, QRSL1, QSOX1, R3HCC1L, RAB14, RAB3GAP2, RAB5A, RAB5B, RAB6A, RAB6C, RAB6D, RAB7A, RAB9A, RABGAP1L, RAET1E, RAET1G,
RAET1L, RALBP1, RALGPS2, RANBP2, RAPGEF1, RBKS, RBM3, RBMS2, RBSN, RCC1L, RCN1, RECQL, REEP3, REEP5, RHBDD2, RHEB, RIGI, RIN3, RIPK2, RNASET2, RNF146, RNF149, RNF167, RNPEP, ROR1,
RPUSD3, RRAGA, RRAGC, RRAS, RRBP1, RTCA, RTN4IP1, RUFY3, S100A10, S100A11, S100A4, S100A6, SAMD9L, SARAF, SCAMP4, SCARB1, SCARB2, SCD, SCP2, SDC2, SDC4, SDCBP, SDF2L1, SEC13, SEC16A,
SEC22B, SECISBP2L, SEL1L, SERGEF, SERINC1, SERINC3, SERINC5, SERPINB1, SERPINB9, SERPINC1, SERPIND1, SERPINE1, SF1, SFT2D2, SGCE, SGMS2, SH2D4A, SH3BGRL, SH3BP5, SHARPIN, SHC1, SHTN1, SIRT2, SLC11A2, SLC12A9,
SLC15A4, SLC16A3, SLC17A5, SLC20A1, SLC23A2, SLC25A13, SLC25A5, SLC26A6, SLC2A1, SLC2A13, SLC2A14, SLC2A3, SLC30A1, SLC30A5, SLC35C1, SLC35E3, SLC35F6, SLC38A1, SLC38A2, SLC39A10, SLC39A8, SLC3A2, SLC48A1, SLC4A2, SLC52A1,
SLC52A2, SLC6A6, SLC7A11, SLC7A5, SLK, SMCR8, SMPDL3A, SND1, SNRNP35, SNTB1, SNX11, SNX27, SNX3, SNX9, SOAT1, SOD2, SORBS2, SPAG9, SPATS2L, SPG11, SPINT2, SQLE, SQOR, SQSTM1, SRGAP2,
SRPX, SRXN1, SS18L1, SSH1, SSH3, SSR3, ST3GAL6, ST6GAL1, STAM2, STAT2, STAT6, STBD1, STK39, STRIP2, STT3B, STX4, SUCO, SURF1, SYNJ2, SYPL1, TACC2, TAX1BP1, TBC1D2, TBC1D8, TBC1D8B,
TBL2, TCAF2, TCAF2C, TCOF1, TDRD6, TEPSIN, TEX264, TF, TFCP2, TFPI, TGFA, THEMIS2, TIMP1, TIMP2, TIMP3, TK2, TKT, TM7SF3, TM9SF4, TMCO1, TMED9, TMEM106B, TMEM115, TMEM131, TMEM134,
TMEM135, TMEM160, TMEM164, TMEM165, TMEM167A, TMEM259, TMEM263, TMEM33, TMEM38B, TMEM41B, TMEM43, TMEM51, TMEM59, TMEM87B, TMEM9, TMEM9B, TMF1, TMSB4X, TMTC3, TNFAIP2, TNFRSF19, TNIK, TNIP1, TNS3, TOLLIP,
TOM1, TPBG, TPCN1, TPD52, TPD52L1, TPI1, TPRG1L, TPST2, TRMT10A, TRMT1L, TSC22D1, TSFM, TSPAN3, TSPAN31, TSPAN6, TSPAN8, TST, TUBB3, TXN2, TXNIP, TXNRD1, UAP1L1, UBA7, UBE2A, UBE2D1,
UBE2E2, UBE2H, UBE2L6, UBE2Q1, UBN2, UBQLN2, UBXN4, UFL1, UGDH, UNC119, UNCX, UPF3B, UPP1, UQCR10, UROS, USO1, UXS1, VAC14, VAMP7, VANGL1, VAT1, VAV2, VCL, VKORC1L1, VLDLR,
VPS18, VPS35L, VPS39, VPS41, VPS50, VPS53, VSIR, VTN, WARS1, WASHC2A, WASHC2C, WASHC3, WBP2, WDR19, WDR44, WDR45, WDR48, WDSUB1, WIPF2, WIPI1, WLS, WWP1, XIAP, XPNPEP1, XPO6,
XYLB, YIPF5, YIPF6, ZBTB10, ZBTB4, ZC2HC1A, ZC3HAV1, ZDHHC3, ZFAND1, ZFP36L1, ZFYVE1, ZFYVE21

Gene set: PMC7668614-pone.0242384.s074.xlsx-S17-Lu-231-to-1oT-231 Up DN-Gene Symbol 1
Study: PMC7668614
